Organism: Mus musculus
Source: miEAA, miRTarBase mature

microRNAs (2):
- mmu-miR-692
- mmu-miR-702-3p

microRNA set: Dhh
